# FGR (FGR proto-oncogene, Src family tyrosine kinase)

Organism: Homo sapiens
Source: KEA3, The Kinase Library library
Content: substrates predicted from peptide-array kinase motifs

Predicted substrates (68):
AHNAK, AKAP11, ALK, ARAP2, CCDC88A, CD46, CDK1, CDK11A, CDK11B, CDK12, CDK16, CDK17, CDK2, CDK3, CDK5, CFL1, CHERP, CLK3, CSF2RB, DOCK11, DOK2, DOK3, EIF3C, EIF3CL, FAM20B,
FAT2, HNF4A, HSP90AA1, HSP90AB1, IL2RB, KIF20A, KLC1, KLC2, LYSMD2, MAGI1, MCC, MEGF10, MKI67, NDFIP2, NPM1, OTUD7B, PAFAH1B1, PARD6B, PDLIM4, PDPK1, PEAR1, PGRMC1, PI4KA, PITX1, PKP2,
PRMT1, PTK2B, PTPN6, PTTG1IP, RET, RFTN1, RPL4, SHANK2, SNRNP70, SON, SRSF9, TENT4A, TGFBR2, TIMM44, TJP1, TNS2, VAV1, WDR1
